Organism: Homo sapiens
Source: miEAA, TransmiR Transcription factors precursor

microRNAs (1):
hsa-mir-4485

microRNA set: F2RL1
